Gene set: MP:0000749 muscle degeneration
Species: Mus musculus
Database: Enrichr library MGI Mammalian Phenotype 2017
Set type: genes associated with a phenotype

Genes (23):
Actc1 App Atxn1 Cacna1s Cav3 Chkb Cisd2 Col13a1 Des Dmd Hoxb1 Ighmbp2 Itga7 Lama2 Lmna Myoz1 Plec Pmp22 Scn8a Sgcd Sgcg Ttn Usp14
